GO term: negative regulation of bone mineralization involved in bone maturation
Species: Mus musculus
Database: Gene Ontology annotations
Description: Any process that stops, prevents or reduces the frequency, rate or extent of bone mineralization involved in bone maturation.
Identifier: GO:1900158
Synonyms: down regulation of bone mineralization involved in bone maturation; down-regulation of bone mineralization involved in bone maturation; downregulation of bone mineralization involved in bone maturation
Parent terms: is a negative regulation of bone mineralization
Regulates: negatively regulates bone mineralization involved in bone maturation
Aspect: biological process
Evidence codes: IBA biological aspect of ancestor; IEA electronic annotation; IGI genetic interaction; ISO sequence orthology

Genes annotated directly (4):
- Grem1 (gremlin 1, DAN family BMP antagonist): involved in, IEA; ISO
- Pth (parathyroid hormone): involved in, ISO; IEA
- Rflna (refilin A): acts upstream of or within, IGI with Rflnb PMID:24436304 | involved in, IBA
- Rflnb (refilin B): acts upstream of or within, IGI with Rflna PMID:24436304 | involved in, IBA
